GOBP_REGULATION_OF_AEROBIC_RESPIRATION
Homo sapiens, MSigDB 2026.2.Hs, GO biological process

regulation of aerobic respiration

Exact source: GO:1903715

Members (29):
IDE, NOP53, PPIF, ATP7A, TEFM, PINK1, ARL2, SNCA, ACTN3, MIR210, SHMT2, AK4, UQCC2, MLDHR, VCP, ETFRF1, CBFA2T3, SIRT3, MACROH2A1, ISCU, PARK7, ABCD1, NUPR1, MLXIPL, TNF,
RHOA, TRPV4, COXFA4L2, SLC25A33
